Organism: Homo sapiens
Source: miEAA, miRTarBase mature

microRNAs (28):
- hsa-miR-1292-5p
- hsa-miR-519e-5p
- hsa-miR-29c-3p
- hsa-miR-597-3p
- hsa-miR-301a-5p
- hsa-miR-4653-5p
- hsa-miR-186-5p
- hsa-miR-450a-1-3p
- hsa-miR-3921
- hsa-miR-615-3p
- hsa-miR-4251
- hsa-miR-4329
- hsa-miR-3668
- hsa-miR-4471
- hsa-miR-5680
- hsa-miR-301b-5p
- hsa-miR-5687
- hsa-miR-216b-5p
- hsa-miR-8059
- hsa-miR-21-5p
- hsa-miR-580-3p
- hsa-miR-30c-5p
- hsa-miR-4803
- hsa-miR-6761-5p
- hsa-miR-16-5p
- hsa-miR-515-5p
- hsa-miR-146a-3p
- hsa-miR-103a-3p

microRNA set: PRKAB2
